Transcription factor: TIGD4 (tigger transposable element derived 4)
Species: Homo sapiens
Database: ChEA3 tissue library, ovary
Content: genes co-expressed with the factor in samples of this tissue

Co-expressed genes (300):
DCLRE1A, MSH2, SMARCAD1, SASS6, LIN9, RP11-111K18.1, ZBTB6, API5, TRMT1L, KIF18A, CSE1L, U2SURP, ST13, ZNF138, DHX40, COPB1, CPSF3, EIF3E, RMP64, C10orf88, TCEAL8, ZBTB33, SMC3, KIF11, GTF2IP4,
ARHGAP29, TOP2B, LARS1, RPAP3, TPR, AQR, PDS5A, MAP9, AP3M1, CUL3, OSGEPL1, LCA5, VAMP7, MND1, QSER1, RP11-564D11.3, TOM1L1, ASPM, DHX15, DEPDC1B, NECTIN3, EIF3M, RPL22, BORA, CBX1,
SCYL2, METTL4, SF3B1, PPP2R5A, YES1, CEP55, SNX4, HPF1, TAF9B, ZMYM1, THAP10, RIMOC1, PPID, VEZF1, ACTR3, NUP58, YWHAZ, C5orf34, SUMO2, MAP4K3, SPA17, CEBPZ, RB1, FHIP2A, ARFIP1,
TBK1, CFAP36, ESD, MMADHC, PIK3R4, RPL9P8, RIOX2, TRAPPC13, NAP1L1, RWDD4, HMMR, HLTF, C18ORF21, CEP295, ZC3H7A, CCDC110, RAVER2, HECTD2, CTD-2021K4.1, RP11-313P13.4, DEFB109D, CGGBP1, PDCD6IP, WDHD1, POLR2B,
ARL13B, FAM199X, DDX50, PLRG1, BTF3L4P2, NKRF, NEDD1, FBXO30, AP000580.1, PAPOLA, ASF1A, CKAP2, CLTC, LIN54, SRSF10, LEO1, PIK3C2A, TM9SF3, CBX3, TOP2A, ZMYM2, POLE2, ATAD1, SEC24B, RPL7,
XRCC4, PPA2, CUL2, OBI1, DNA2, MFF, TRAPPC11, USP48, DNAJC21, ZNF280C, THAP12, ABCE1, RAI14, RAD17, IPO7, ATG3, ARCN1, NUP107, HMGN1, GTF2H2C_2, RDH14, ARHGAP11A, SLAIN2, EPRS1, ZC3H11A,
TWF1, PPHLN1, HTATSF1, CTD-2313N18.7, PAIP1, RPF2, XRCC5, TFG, ADAM10, SMC2, RANBP2, KIF2A, SETD9, UBE2K, AASDH, CD2AP, FCHO2, ZNF146, UBE2D3, RUMY4, ERBIN, SMC4, F8A1, MED13, HSPD1,
NUF2, CENPF, LSM12P1, SGCE, SKA3, FOXN2, KRIT1, COIL, SUZ12, NRIP1, ERI2, MSH3, MTPN, ABI2, CFAP97, ERCC6L, WDR26, WAPL, EIF3A, CASD1, SEPTIN7, SLC30A9, PELI1, NPIPA2, MTERF3,
AHCTF1, INTS14, MRPL3, MANEA, ZNF184, IMPACT, RP13-228J13.5, ANKRD34B, RP11-15J10.1, PPP4R3A, ASNSD1, PHF6, IFT74, EEF1AKMT2, TUSC3, SLC49A4, IBTK, METTL23, FBXO5, PTPN12, GLO1, STXBP3, RAB11FIP2, SSB, METTL18,
PDIA3, ZDHHC6, NCAPG, MASTL, RP11-27I1.4, MIER3, MBD4, ORMDL1, KTN1, RYK, CPAP, CCDC25, DPP8, GOLGA5, HSP90B1, BBS10, ZMYM4, C4orf46, NUP153, ZNF107, DHX32, PLCB4, RAB6A, XPOT, COPS2,
NAA50, MGME1, GTF2I, FCF1P2, RHOT1, POLR2M, ULK4P1, OSBPL11, ALG6, RAD21, PKN2, TAF5, HSPA4, ALCAM, CENPE, RBM27, SIAH1, THOC1, B4GALT6, AL022067.1, ACTR2, FKTN, ZBED8L, CWC22, PPP2R2A,
NUP205, DENND10, PIAS1, YME1L1, EQTN, DZIP3, HAT1, CDK7, DRAM2, STRBP, FBXO16, LARP4, UBTD2, ELMOD2, RP11-420L9.2, ZNF644, LYSMD3, GCSHP5, TTC13, PREPL, ROCK2, RLN2, ANLN, SLC25A12, RAB10
